Organism: Homo sapiens
Source: MSigDB 2026.2.Hs, Human Phenotype Ontology

Members (14):
- ATXN3 (ataxin 3)
- COL7A1 (collagen type VII alpha 1 chain)
- CTSK (cathepsin K)
- DNMT3B (DNA methyltransferase 3 beta)
- DUX4 (double homeobox 4)
- DUX4L1 (double homeobox 4 like 1 (pseudogene))
- FLVCR1 (FLVCR choline and heme transporter 1)
- FRG1 (FSHD region gene 1)
- GLA (galactosidase alpha)
- MMP1 (matrix metallopeptidase 1)
- SMCHD1 (structural maintenance of chromosomes flexible hinge domain containing 1)
- TAFAZZIN (tafazzin, phospholipid-lysophospholipid transacylase)
- TGFB2 (transforming growth factor beta 2)
- ZFX (zinc finger protein X-linked)

Gene list: HP_CHRONIC_PAIN
Chronic pain. Persistent pain, usually defined as pain that has lasted longer than 3 to 6 months. [https://orcid.org/0000-0002-0736-9199, PMID:1875958]
Exact source: HP:0012532
